Gene set: encephalopathy
Species: Homo sapiens
Database: Enrichr library OMIM Disease
Set type: genes associated with a disease
Resource: http://www.omim.org/downloads

Genes (14):
- AMT (aminomethyltransferase)
- ARX (aristaless related homeobox)
- CDKL5 (cyclin dependent kinase like 5)
- COX10 (cytochrome c oxidase assembly factor heme A:farnesyltransferase COX10)
- DNM1L (dynamin 1L)
- ETHE1 (ETHE1 persulfide dioxygenase)
- GCSH (glycine cleavage system protein H)
- GLDC (glycine decarboxylase)
- MAPK10 (mitogen-activated protein kinase 10)
- MECP2 (methyl-CpG binding protein 2)
- RANBP2 (RAN binding protein 2)
- SERPINI1 (serpin family I member 1)
- SLC19A3 (solute carrier family 19 member 3)
- STXBP1 (syntaxin binding protein 1)
